water transmembrane transporter activity (GO:0005372)
Homo sapiens, miEAA, GO Annotations indirect mature

microRNAs (39):
hsa-miR-510-5p, hsa-miR-4695-5p, hsa-miR-4734, hsa-miR-363-3p, hsa-miR-3913-3p, hsa-miR-3126-5p, hsa-miR-512-5p, hsa-miR-1249-5p, hsa-miR-4433a-3p, hsa-miR-4779, hsa-miR-6884-5p, hsa-miR-4768-3p, hsa-miR-6797-5p, hsa-miR-6746-5p, hsa-miR-1827, hsa-miR-5690, hsa-miR-489-3p, hsa-miR-940, hsa-miR-514b-3p, hsa-miR-6808-5p, hsa-miR-219b-3p, hsa-miR-4649-3p, hsa-miR-665, hsa-miR-8085, hsa-miR-3664-3p,
hsa-miR-3140-3p, hsa-miR-302f, hsa-miR-6731-5p, hsa-miR-149-3p, hsa-miR-4478, hsa-miR-320a-3p, hsa-miR-6893-5p, hsa-miR-485-5p, hsa-miR-514a-3p, hsa-miR-7160-5p, hsa-miR-6875-5p, hsa-miR-3929, hsa-miR-335-5p, hsa-miR-4722-5p
